Transcription factor: TBX19 (T-box transcription factor 19)
Species: Homo sapiens
Database: ChEA3 tissue library, urinary
Content: genes co-expressed with the factor in samples of this tissue

Co-expressed genes (300):
ASB14 CRIPTOP6 OCLM PRORSD1P RRH SPMIP3 RP11-536L3.4 ANAPC1P1 ADCY10 RP11-597D13.7 SLC35G5 RPL18AP7 EEF1A1P25 LRIT3 TSSK3 ZNF90P1 FKBP6 CIART RP11-134F2.8 TM4SF20 AC144530.1 RP5-966M1.7 SLC9B1 RP11-490K7.4 RPL6P2
AC006026.1 RP11-101O6.2 CD160 HNRNPA1P39 AC073052.1 ARHGEF33 G6PC2 RPL23AP23 ZCWPW2 CCDC158 TEDDM1 NME9 EFHB PP2D1 LURAP1 RP11-690I21.1 SETP10 RPL23AP36 RP11-362F19.2 AC136289.1 PDC AC010886.2 AL590235.1 PABPC1P1 HNRNPA1P35
AL356289.1 CRYGS RP11-214J9.1 EEF1B2P7 RP11-113A11.1 EIF2S2P5 RP11-211A18.2 GUSBP5 PSMD10P2 EIF2S2P2 SUMO1P2 CFAP299 RP11-451F14.1 MTND4P26 DCAF4L1 TRIM61 DRC9 RP11-10L12.2 C3orf49 C2orf42 LEKR1 DDX50P1 ZG16 RP11-173A6.2 GS1-304P7.2
SLC25A14P1 ERMN RP11-296O14.2 DUTP6 OR7E100P RP11-551G24.2 RP11-681L4.2 RP11-775J23.2 LIPT1 TMOD4 AC009302.2 RP11-696L21.2 CRIPAK RP11-430L17.1 KCTD6 AC098614.2 RP11-271C24.3 ST20 WDR82P1 KLHL2P1 MTND1P16 RP11-723O4.6 HSPE1P25 LRRC66 RP11-397E7.4
AC068724.1 GS1-304P7.1 RP11-390G14.1 NPM1P39 MTCO1P14 ETNPPL AC097721.1 FGF12 PTGES3P2 RP11-50D9.4 RP11-453E17.4 RP11-802O23.4 RP11-142L1.3 SPDYA LYG2 NUP210L RPL23AP30 ATP1B1P1 RGPD4 RP4-566D2.1 RP11-512F24.1 RPL17P17 DUTP1 GAPDHP39 TM2D1
TPM4P1 AC007256.5 TMEM81 RP11-401N16.2 NSRP1P1 MTND4P23 CRYBB2 RP11-341N2.5 RP11-529H22.1 RP11-392O18.2 RP11-580P21.1 RP11-365D23.4 HTR5BP RP11-568K15.2 C2orf15 HSPE1P13 CTD-2349B8.1 FCF1P2 MTND5P16 BANF1P4 DPRXP1 RP4-635A23.4 RP11-420C9.1 AC073063.10 TPM3P7
VPS26AP1 PABPC1P7 TBCAP3 MTND2P29 RPSAP16 MRPS18AP1 AC007881.4 RP11-531F16.3 RP11-568G11.4 RP5-864K19.6 MTND4P16 RP4-700A9.1 CCNJP2 AL365181.1 CTD-2651B20.5 RP11-359I18.1 HMGB1P3 SLC2A3P2 RP1-206D15.5 CIR1P2 MTCO1P46 MTND5P25 ZBTB49 RP11-382D8.3 AC008074.5
AC007016.3 HSPA8P19 RP11-624D20.1 RP11-52I18.1 PRR23C NR1I3 RP4-635E18.9 AC104651.3 AURKAP1 RP11-334A14.2 HNRNPA3P12 RP11-206F17.2 ATP6V0E1P2 VPS26BP1 AC018892.3 MTND2P23 MORF4L1P1 RP11-731J8.1 AGGF1P3 HNRNPDLP2 LAMTOR5P1 AGBL4 MTND2P14 RP11-562I5.1 RP11-537E18.1
POU1F1 PGAM1P6 CBX5P1 NDUFB4P1 BCAS2P2 MTATP8P1 GDI2P2 FCF1P7 AC066615.1 YBX1P3 HSPA8P18 RPL5P4 NAP1L4P1 METTL14 AC019070.1 RP11-214O14.1 RPL7P17 RP11-386I14.3 RP11-312B8.2 RP5-1056L3.3 AC108868.3 RPL21P32 GMCL1P2 RP11-311B14.1 IRGM
RPS26P15 RP11-157F20.1 AC006994.3 PLSCR2 FTOP1 FTH1P20 AC140076.1 RPL6P7 APOBEC4 RP11-488L18.6 RPL7P14 RP11-629F19.1 AC006335.11 RP11-163G10.2 RP11-55C6.1 HMGN1P8 RP11-134N8.2 SERBP1P5 ARL4AP2 AC019097.7 MIX23P3 GTF2A1L TMPRSS11CP RP11-234A1.1 CALR4P
RP11-537I16.2 RP11-483G21.3 AC018463.4 AC009022.1 MTND3P10 RP11-201O14.1 RP11-231P20.2 CEP19 RAD51AP1P1 RP11-588L15.1 AC006427.2 CCL16 RP11-434D2.9 RP11-330C7.3 GAPDHP49 RP11-503N18.5 FNBP1P1 NPM1P41 RP11-4K3__A.3 AK2P2 MTND4LP13 GAPDHP48 STX19 TIGD4 PDCL3P4
RBM44 TMPPE SERPINB10 AC090960.1 FAM194C AC006994.1 CCDC39 TAFA1 LIAS RP11-674E16.1 TXNP6 RPL23AP17 PTPN2P1 AC074367.1 RPL31P20 RP11-384A12.1 MTCO3P21 RP11-71H17.1 RP11-272L13.4 AC016577.1 RLIMP2 RP4-635A23.3 MTCO3P42 ST7L PPP1R8P1
